# hydroxymethylglutaryl-CoA lyase activity

Organism: Drosophila melanogaster
Source: Gene Ontology annotations
Aspect: molecular function
Evidence codes: IBA biological aspect of ancestor; IEA electronic annotation; ISS sequence or structural similarity

Catalysis of the reaction: (S)-3-hydroxy-3-methylglutaryl-CoA = acetoacetate + acetyl-CoA.

Genes annotated directly (1):
- Hmgcl (3-Hydroxymethyl-3-methylglutaryl-CoA lyase): enables, IEA; ISS; IBA

Identifier: GO:0004419
Parent terms: is a oxo-acid-lyase activity
